Gene list: preantral
Species: Homo sapiens
Database: Harmonizome dataset GeneRIF Biological Term Annotations
Set type: biological term
Association: gene-biological term associations from literature-supported statements describing functions of genes
Measurement: association by literature curation

Genes (11):
- BMP15 (bone morphogenetic protein 15)
- FGF10 (fibroblast growth factor 10)
- FLT1 (fms related receptor tyrosine kinase 1)
- GDF9 (growth differentiation factor 9)
- HSPE1 (heat shock protein family E (Hsp10) member 1)
- INHBA (inhibin subunit beta A)
- KDR (kinase insert domain receptor)
- KITLG (KIT ligand)
- OXTR (oxytocin receptor)
- TGFBR1 (transforming growth factor beta receptor 1)
- VEGFA (vascular endothelial growth factor A)
